# 2',3'-cyclic GMP-AMP binding

Organism: Danio rerio
Source: Gene Ontology annotations
Aspect: molecular function
Evidence codes: IBA biological aspect of ancestor

Binding to 2',3' cyclic GMP-AMP (cGAMP) nucleotide, a cyclic purine dinucleotide that consists of AMP and GMP units cyclized via 2',5' and 3',5' linkages.

Genes annotated directly (1):
- sting1 (stimulator of interferon response cGAMP interactor 1): enables, IBA

Identifier: GO:0061507
Synonyms: 2',3' cGAMP binding; 2',3' cyclic GAMP binding; 2',3'-cGAMP binding; 2',3'-cyclic GAMP binding; 2',5-3',5'-cyclic GMP-AMP binding; c[G(2',5')pA(3',5')p] binding
Parent terms: is a adenyl ribonucleotide binding; is a guanyl ribonucleotide binding; is a anion binding; is a cyclic GMP-AMP binding
